lactate metabolic process
Macaca mulatta, Gene Ontology annotations

The chemical reactions and pathways involving lactate, the anion of lactic acid.

Identifier: GO:0006089
Synonyms: 2-hydroxypropanoate metabolic process; 2-hydroxypropanoate metabolism; alpha-hydroxypropionate metabolic process; alpha-hydroxypropionate metabolism; lactate metabolism
Parent terms: is a monocarboxylic acid metabolic process
Child terms with annotated genes: pyruvate fermentation to lactate (8); lactate biosynthetic process (1); lactate catabolic process (1)
Aspect: biological process
Evidence codes: IEA electronic annotation

Genes annotated directly (2):
- LDHC (lactate dehydrogenase C): involved in, IEA
- LDHAL6B (lactate dehydrogenase A like 6B): involved in, IEA

Further genes annotated to more specific terms (8):
LDHAL6A, LOC696854, A0A5F7ZCS3, LDHD, LDHB, A0A5F8A282, LDHA, PARK7
